Organism: Homo sapiens
Source: Enrichr library PFOCR Pathways 2023
Set type: genes read from a pathway figure of a published paper
Resource: https://pfocr.wikipathways.org/

Genes (14):
- TANK (TRAF family member associated NFKB activator)
- MAK (male germ cell associated kinase)
- STAT2 (signal transducer and activator of transcription 2)
- PCBP2 (poly(rC) binding protein 2)
- IFNG (interferon gamma)
- IRF3 (interferon regulatory factor 3)
- RPSA (ribosomal protein SA)
- TRAF2 (TNF receptor associated factor 2)
- TRAF3 (TNF receptor associated factor 3)
- IRF9 (interferon regulatory factor 9)
- STAT1 (signal transducer and activator of transcription 1)
- JAK1 (Janus kinase 1)
- TRAF6 (TNF receptor associated factor 6)
- TBK1 (TANK binding kinase 1)

Gene set: PMC7558374 F2
Study: PMC7558374
